GO term: negative regulation of epithelial cell migration
Species: Bos taurus
Database: Gene Ontology annotations
Description: Any process that stops, prevents, or reduces the frequency, rate or extent of epithelial cell migration.
Identifier: GO:0010633
Parent terms: is a regulation of epithelial cell migration; is a negative regulation of cell migration; is a negative regulation of multicellular organismal process
Regulates: negatively regulates epithelial cell migration
Aspect: biological process
Evidence codes: IEA electronic annotation

Genes annotated directly: involved in, IEA (6):
DUSP10, EVL, IL4, PFN2, PTPN23, PTPRG
